# CUC3 binding targets

Organism: Arabidopsis thaliana
Source: Plant Cistrome DAP-seq (O'Malley et al. 2016)
Assay: DAP-seq on native, methylated leaf genomic DNA
Peaks: 6336
Target rule: peak summit from 1,000 bp upstream to 200 bp downstream of the gene start

Genes with a peak near their start (2295):
3BETAHSD/D1, A/N-InvB, AAE7, AAP3, ABAP1, ABCA3, ABCA6, ABCA7, ABCA8, ABCB17, ABCB3, ABCC10, ABCC5, ABCG35, ABCI16, ABCI9, ABI5, ACD1, ACD2, ACHT3, ACR8, ACS8, ACT12, ACX2, ADF3,
AGC1.5, AGD8, AGL103, AGL71, AGL72, AGL83, AGL86, AGO3, AGP16, AGP3, AHL1, AIG1, AIP3, AIRP1, AIRP2, AKR4C11, AKR4C8, AL7, ALD1, ALDH3H1, ALPHA DOX2, ALS3, AMS, ANAC087, ANNAT4,
ANX2, AO4, AOX1B, AOX2, APC1, APG8A, APK2A, APO1, APRR4, APX3, APX5, ARA7, ARF16, ARI12, ARI16, ARO1, ARP2, ASG3, ASHH4, ASL1, ASN3, AT1G01170, AT1G01180, AT1G01390, AT1G01453,
AT1G01540, AT1G01630, AT1G01870, AT1G01890, AT1G02540, AT1G02550, AT1G02670, AT1G02760, AT1G03220, AT1G03510, AT1G03620, AT1G03670, AT1G03740, AT1G03960, AT1G03990, AT1G04330, AT1G04340, AT1G04380, AT1G04500, AT1G04501, AT1G04960, AT1G04970, AT1G05270, AT1G05340, AT1G05510,
AT1G05562, AT1G05960, AT1G05990, AT1G06070, AT1G06148, AT1G06265, AT1G06923, AT1G07080, AT1G07190, AT1G07615, AT1G08040, AT1G08125, AT1G08610, AT1G08790, AT1G09176, AT1G09230, AT1G09400, AT1G09410, AT1G09870, AT1G09932, AT1G10090, AT1G10180, AT1G10300, AT1G10440, AT1G10800,
AT1G10810, AT1G11240, AT1G11510, AT1G11520, AT1G11630, AT1G11640, AT1G11710, AT1G11800, AT1G11860, AT1G11970, AT1G12850, AT1G12855, AT1G12990, AT1G13160, AT1G13520, AT1G13640, AT1G13750, AT1G13755, AT1G13930, AT1G14330, AT1G14730, AT1G15150, AT1G15450, AT1G15470, AT1G15800,
AT1G15810, AT1G15860, AT1G16025, AT1G16560, AT1G16770, AT1G16790, AT1G16905, AT1G17030, AT1G17620, AT1G17850, AT1G17860, AT1G17960, AT1G17970, AT1G18390, AT1G18470, AT1G18960, AT1G19010, AT1G19170, AT1G19310, AT1G19320, AT1G19390, AT1G20100, AT1G20110, AT1G20170, AT1G20180,
AT1G20225, AT1G20520, AT1G20820, AT1G20920, AT1G21140, AT1G21350, AT1G21395, AT1G21470, AT1G21528, AT1G21529, AT1G21580, AT1G21660, AT1G21790, AT1G22067, AT1G22570, AT1G22660, AT1G22885, AT1G23040, AT1G23149, AT1G23150, AT1G23200, AT1G23250, AT1G23510, AT1G23520, AT1G23530,
AT1G23560, AT1G23780, AT1G23830, AT1G24060, AT1G24062, AT1G24200, AT1G24405, AT1G25530, AT1G26250, AT1G26320, AT1G26390, AT1G26400, AT1G26410, AT1G26420, AT1G26430, AT1G26550, AT1G26590, AT1G26650, AT1G26720, AT1G26730, AT1G26800, AT1G26916, AT1G26970, AT1G27000, AT1G27050,
AT1G27180, AT1G27550, AT1G27580, AT1G27590, AT1G27700, AT1G28000, AT1G28040, AT1G28610, AT1G28650, AT1G28695, AT1G28700, AT1G29020, AT1G29025, AT1G29100, AT1G29200, AT1G29210, AT1G29465, AT1G29640, AT1G29720, AT1G29760, AT1G30440, AT1G30750, AT1G30760, AT1G30830, AT1G30910,
AT1G31370, AT1G31390, AT1G31550, AT1G31720, AT1G31780, AT1G31790, AT1G32140, AT1G32190, AT1G32250, AT1G32470, AT1G32700, AT1G32860, AT1G32910, AT1G32920, AT1G33102, AT1G33530, AT1G33640, AT1G33670, AT1G33925, AT1G34050, AT1G34060, AT1G34110, AT1G34340, AT1G34420, AT1G34490,
AT1G34520, AT1G34575, AT1G35330, AT1G35350, AT1G36070, AT1G42980, AT1G43010, AT1G43600, AT1G43610, AT1G43666, AT1G44120, AT1G44770, AT1G44780, AT1G46840, AT1G47280, AT1G47578, AT1G48230, AT1G48280, AT1G48400, AT1G48510, AT1G48953, AT1G48970, AT1G49032, AT1G49110, AT1G49350,
AT1G49390, AT1G49520, AT1G49560, AT1G49610, AT1G49740, AT1G49900, AT1G50070, AT1G50110, AT1G50120, AT1G50450, AT1G50470, AT1G50630, AT1G50680, AT1G50690, AT1G50870, AT1G51030, AT1G51035, AT1G51840, AT1G51970, AT1G52110, AT1G52430, AT1G52450, AT1G52460, AT1G52780, AT1G52820,
AT1G53180, AT1G53550, AT1G53560, AT1G53660, AT1G53815, AT1G53820, AT1G53930, AT1G54220, AT1G54230, AT1G54290, AT1G54300, AT1G55210, AT1G55240, AT1G55590, AT1G55680, AT1G55690, AT1G55760, AT1G55805, AT1G55840, AT1G56045, AT1G56150, AT1G56400, AT1G56670, AT1G57565, AT1G57720,
AT1G58037, AT1G58050, AT1G58055, AT1G58120, AT1G58122, AT1G58230, AT1G59630, AT1G60240, AT1G60505, AT1G60750, AT1G61400, AT1G61420, AT1G61440, AT1G61450, AT1G61470, AT1G61610, AT1G61688, AT1G61880, AT1G62070, AT1G62170, AT1G62420, AT1G62520, AT1G62690, AT1G62760, AT1G62981,
AT1G63010, AT1G63535, AT1G63950, AT1G64010, AT1G64020, AT1G64120, AT1G64130, AT1G64620, AT1G64800, AT1G64890, AT1G64920, AT1G65120, AT1G65130, AT1G65140, AT1G65150, AT1G65160, AT1G65170, AT1G65342, AT1G65780, AT1G65830, AT1G66060, AT1G66100, AT1G66130, AT1G66190, AT1G66430,
AT1G66920, AT1G66940, AT1G67000, AT1G67020, AT1G67855, AT1G67856, AT1G67870, AT1G68526, AT1G69470, AT1G69572, AT1G69630, AT1G69860, AT1G70030, AT1G70250, AT1G70280, AT1G70380, AT1G70470, AT1G70480, AT1G70550, AT1G70960, AT1G71280, AT1G71290, AT1G71940, AT1G72290, AT1G72420,
AT1G72510, AT1G72580, AT1G72590, AT1G72620, AT1G72800, AT1G73040, AT1G73320, AT1G73480, AT1G73602, AT1G73750, AT1G73875, AT1G74010, AT1G74360, AT1G74820, AT1G74870, AT1G75060, AT1G75070, AT1G75090, AT1G75550, AT1G76010, AT1G76020, AT1G76892, AT1G77220, AT1G77480, AT1G77682,
AT1G77750, AT1G77770, AT1G77890, AT1G78280, AT1G78520, AT1G78720, AT1G78820, AT1G78940, AT1G78990, AT1G79150, AT1G80150, AT1G80170, AT1G80230, AT1G80245, AT1G80250, AT1G80450, AT2G01023, AT2G01480, AT2G01580, AT2G01920, AT2G02410, AT2G02570, AT2G02600, AT2G02890, AT2G02900,
AT2G02970, AT2G03010, AT2G03110, AT2G03250, AT2G03610, AT2G03850, AT2G04480, AT2G04810, AT2G05330, AT2G05360, AT2G05410, AT2G05600, AT2G07213, AT2G08986, AT2G10450, AT2G12646, AT2G12900, AT2G14095, AT2G14110, AT2G14500, AT2G15128, AT2G15130, AT2G15300, AT2G15325, AT2G15640,
AT2G15695, AT2G16270, AT2G16405, AT2G16530, AT2G16890, AT2G16990, AT2G17740, AT2G17760, AT2G17845, AT2G18193, AT2G18330, AT2G18360, AT2G18370, AT2G18720, AT2G18721, AT2G18860, AT2G18900, AT2G19220, AT2G19410, AT2G19920, AT2G20030, AT2G20110, AT2G20360, AT2G20635, AT2G20760,
AT2G20805, AT2G20970, AT2G21510, AT2G21760, AT2G21780, AT2G21920, AT2G21980, AT2G22270, AT2G22520, AT2G22650, AT2G22660, AT2G22760, AT2G22802, AT2G23060, AT2G23270, AT2G23400, AT2G23790, AT2G24170, AT2G24440, AT2G24545, AT2G24550, AT2G24650, AT2G25735, AT2G25737, AT2G25740,
AT2G26100, AT2G26240, AT2G26470, AT2G27670, AT2G28270, AT2G29020, AT2G29040, AT2G29250, AT2G29300, AT2G29360, AT2G29370, AT2G29430, AT2G29620, AT2G29780, AT2G29870, AT2G29930, AT2G30220, AT2G30505, AT2G30550, AT2G31390, AT2G31480, AT2G31490, AT2G31990, AT2G32050, AT2G32070,
AT2G32130, AT2G32600, AT2G33090, AT2G33300, AT2G33620, AT2G33710, AT2G33830, AT2G33850, AT2G33855, AT2G34030, AT2G34080, AT2G34170, AT2G34380, AT2G34450, AT2G34460, AT2G34480, AT2G34540, AT2G34820, AT2G34890, AT2G34985, AT2G35070, AT2G35215, AT2G35420, AT2G35430, AT2G35730,
AT2G36030, AT2G36200, AT2G36430, AT2G36440, AT2G36670, AT2G36695, AT2G36770, AT2G36854, AT2G37150, AT2G37160, AT2G37470, AT2G37660, AT2G37670, AT2G37750, AT2G37800, AT2G38100, AT2G38350, AT2G38410, AT2G38420, AT2G38790, AT2G38920, AT2G39670, AT2G39855, AT2G39920, AT2G40450,
AT2G40460, AT2G41040, AT2G41150, AT2G41170, AT2G41231, AT2G41410, AT2G41415, AT2G41473, AT2G42180, AT2G42190, AT2G42360, AT2G42370, AT2G42480, AT2G42485, AT2G42520, AT2G42670, AT2G42900, AT2G42910, AT2G43018, AT2G43150, AT2G43490, AT2G43700, AT2G43740, AT2G43930, AT2G43960,
AT2G44090, AT2G44360, AT2G44390, AT2G44400, AT2G44930, AT2G45040, AT2G45620, AT2G45720, AT2G45750, AT2G45910, AT2G45990, AT2G46170, AT2G46375, AT2G46787, AT2G47120, AT2G47560, AT2G47880, AT3G01190, AT3G01202, AT3G01313, AT3G01316, AT3G01322, AT3G01450, AT3G02100, AT3G02370,
AT3G02468, AT3G02590, AT3G02740, AT3G03130, AT3G03140, AT3G03240, AT3G03405, AT3G03845, AT3G03847, AT3G03852, AT3G03890, AT3G04150, AT3G04180, AT3G04181, AT3G04200, AT3G04250, AT3G04330, AT3G04350, AT3G05060, AT3G05150, AT3G05220, AT3G05350, AT3G05700, AT3G05910, AT3G05935,
AT3G05950, AT3G06220, AT3G06270, AT3G06460, AT3G06780, AT3G06880, AT3G06890, AT3G07070, AT3G07115, AT3G07150, AT3G07570, AT3G08520, AT3G08670, AT3G08780, AT3G08790, AT3G09162, AT3G09320, AT3G09450, AT3G09510, AT3G09540, AT3G09870, AT3G09950, AT3G09960, AT3G10320, AT3G10580,
AT3G10590, AT3G10680, AT3G10750, AT3G10770, AT3G10780, AT3G10910, AT3G10912, AT3G10970, AT3G10974, AT3G10986, AT3G11150, AT3G11350, AT3G11385, AT3G11560, AT3G11770, AT3G12420, AT3G12540, AT3G12850, AT3G12860, AT3G13010, AT3G13070, AT3G13672, AT3G14200, AT3G14510, AT3G14740,
AT3G14855, AT3G15040, AT3G15480, AT3G15490, AT3G15534, AT3G15700, AT3G15770, AT3G15960, AT3G16350, AT3G16510, AT3G16610, AT3G16680, AT3G16780, AT3G16850, AT3G16851, AT3G17530, AT3G18120, AT3G18460, AT3G18500, AT3G18670, AT3G18680, AT3G18773, AT3G18860, AT3G19230, AT3G19235,
AT3G19240, AT3G19500, AT3G19508, AT3G19610, AT3G19615, AT3G19790, AT3G19900, AT3G20200, AT3G20220, AT3G20280, AT3G20690, AT3G20710, AT3G20720, AT3G20978, AT3G21210, AT3G21310, AT3G21338, AT3G21570, AT3G21590, AT3G21781, AT3G21790, AT3G22150, AT3G22260, AT3G22440, AT3G22560,
AT3G23040, AT3G23175, AT3G23350, AT3G23740, AT3G23760, AT3G23770, AT3G23880, AT3G24240, AT3G24250, AT3G24260, AT3G24420, AT3G24450, AT3G24612, AT3G24614, AT3G24615, AT3G24710, AT3G25060, AT3G25490, AT3G25550, AT3G25590, AT3G26010, AT3G26140, AT3G26460, AT3G26490, AT3G26580,
AT3G26880, AT3G27050, AT3G27090, AT3G27110, AT3G27330, AT3G27340, AT3G27860, AT3G28270, AT3G28510, AT3G28570, AT3G28610, AT3G28780, AT3G29152, AT3G29300, AT3G29305, AT3G29310, AT3G29636, AT3G30705, AT3G32040, AT3G41761, AT3G43250, AT3G43750, AT3G44006, AT3G44400, AT3G44755,
AT3G44780, AT3G45040, AT3G45230, AT3G45310, AT3G45320, AT3G45330, AT3G45390, AT3G45730, AT3G45760, AT3G46050, AT3G46500, AT3G46770, AT3G46800, AT3G46890, AT3G46920, AT3G46930, AT3G47180, AT3G47660, AT3G48020, AT3G48180, AT3G48209, AT3G48237, AT3G48240, AT3G48275, AT3G48400,
AT3G48450, AT3G49051, AT3G49055, AT3G49305, AT3G49440, AT3G49725, AT3G49810, AT3G50030, AT3G50290, AT3G50674, AT3G50690, AT3G50695, AT3G50751, AT3G50910, AT3G50990, AT3G51090, AT3G51250, AT3G51265, AT3G51270, AT3G51320, AT3G51325, AT3G51360, AT3G51632, AT3G51670, AT3G51730,
AT3G51980, AT3G51990, AT3G52320, AT3G52330, AT3G52345, AT3G52350, AT3G52565, AT3G52570, AT3G53040, AT3G53070, AT3G53310, AT3G53490, AT3G53550, AT3G53930, AT3G53940, AT3G53990, AT3G54290, AT3G54410, AT3G55646, AT3G55890, AT3G56230, AT3G56350, AT3G56360, AT3G56510, AT3G56891,
AT3G57000, AT3G57250, AT3G57540, AT3G57680, AT3G57710, AT3G57720, AT3G57790, AT3G57950, AT3G57960, AT3G58020, AT3G58030, AT3G58210, AT3G58220, AT3G58250, AT3G58400, AT3G58440, AT3G58450, AT3G58820, AT3G58860, AT3G58877, AT3G59170, AT3G59240, AT3G59270, AT3G59490, AT3G59765,
AT3G59840, AT3G59950, AT3G60050, AT3G60070, AT3G60075, AT3G60080, AT3G60090, AT3G60110, AT3G60340, AT3G60420, AT3G60480, AT3G60490, AT3G60560, AT3G61290, AT3G61300, AT3G61930, AT3G62590, AT3G62730, AT3G62735, AT3G63003, AT3G63006, AT3G63270, AT3G63290, AT3G63320, AT3G63360,
AT3G63480, AT4G00200, AT4G00560, AT4G00780, AT4G00893, AT4G00895, AT4G01030, AT4G01130, AT4G01380, AT4G01610, AT4G02005, AT4G02760, AT4G02870, AT4G03200, AT4G03285, AT4G03290, AT4G03370, AT4G04340, AT4G04980, AT4G05240, AT4G05260, AT4G05265, AT4G05270, AT4G05310, AT4G05380,
AT4G05494, AT4G05497, AT4G08280, AT4G08360, AT4G08450, AT4G08730, AT4G08740, AT4G09100, AT4G09120, AT4G09130, AT4G09300, AT4G09440, AT4G09940, AT4G09970, AT4G10080, AT4G10270, AT4G10360, AT4G10370, AT4G10507, AT4G10820, AT4G10860, AT4G10955, AT4G11170, AT4G11175, AT4G11560,
AT4G11570, AT4G11680, AT4G11690, AT4G11700, AT4G11845, AT4G11910, AT4G11970, AT4G12065, AT4G12950, AT4G13530, AT4G13840, AT4G14100, AT4G14225, AT4G14530, AT4G14615, AT4G14970, AT4G14990, AT4G15040, AT4G15960, AT4G16030, AT4G16050, AT4G16230, AT4G16355, AT4G16530, AT4G16630,
AT4G16720, AT4G16745, AT4G16748, AT4G16830, AT4G16920, AT4G16930, AT4G17080, AT4G17210, AT4G17260, AT4G17610, AT4G17612, AT4G17690, AT4G17700, AT4G17713, AT4G17765, AT4G17830, AT4G17840, AT4G17940, AT4G18080, AT4G18090, AT4G18100, AT4G18860, AT4G18905, AT4G18920, AT4G19110,
AT4G19112, AT4G19370, AT4G19460, AT4G19570, AT4G19580, AT4G19900, AT4G20100, AT4G20820, AT4G21250, AT4G21260, AT4G22160, AT4G22240, AT4G22250, AT4G22265, AT4G22592, AT4G22640, AT4G22754, AT4G23330, AT4G23510, AT4G23580, AT4G23900, AT4G24070, AT4G24350, AT4G24440, AT4G25070,
AT4G25160, AT4G26370, AT4G26375, AT4G26380, AT4G26490, AT4G26820, AT4G26830, AT4G27875, AT4G27880, AT4G27900, AT4G28020, AT4G28200, AT4G28290, AT4G28330, AT4G28370, AT4G28430, AT4G28460, AT4G29030, AT4G29103, AT4G29310, AT4G29450, AT4G29550, AT4G29560, AT4G29570, AT4G29620,
AT4G29630, AT4G29640, AT4G29650, AT4G29905, AT4G30030, AT4G30050, AT4G30240, AT4G30310, AT4G30350, AT4G30650, AT4G30670, AT4G30790, AT4G30872, AT4G31070, AT4G31170, AT4G31240, AT4G31248, AT4G31330, AT4G31460, AT4G31510, AT4G31620, AT4G31960, AT4G32440, AT4G32785, AT4G32790,
AT4G32924, AT4G32930, AT4G33150, AT4G33720, AT4G33860, AT4G33970, AT4G33980, AT4G34320, AT4G34330, AT4G34560, AT4G34930, AT4G35030, AT4G35670, AT4G35850, AT4G35985, AT4G35987, AT4G36120, AT4G36130, AT4G36420, AT4G36610, AT4G36700, AT4G36790, AT4G36945, AT4G37409, AT4G37420,
AT4G37510, AT4G37710, AT4G37810, AT4G37860, AT4G37900, AT4G38060, AT4G38250, AT4G38552, AT4G38560, AT4G38870, AT4G39345, AT4G39530, AT4G39610, AT4G39615, AT4G39670, AT4G39840, AT5G01070, AT5G01140, AT5G01150, AT5G01215, AT5G01734, AT5G01740, AT5G02180, AT5G02385, AT5G02420,
AT5G02570, AT5G02830, AT5G03450, AT5G03452, AT5G03580, AT5G03590, AT5G03820, AT5G03830, AT5G03870, AT5G04000, AT5G04386, AT5G04710, AT5G04730, AT5G04760, AT5G04980, AT5G05050, AT5G05220, AT5G05280, AT5G05282, AT5G05330, AT5G05750, AT5G05965, AT5G06120, AT5G06190, AT5G06740,
AT5G07090, AT5G07135, AT5G07600, AT5G07610, AT5G07820, AT5G08500, AT5G09560, AT5G09770, AT5G10210, AT5G10620, AT5G10660, AT5G11620, AT5G11830, AT5G11930, AT5G11980, AT5G12110, AT5G12960, AT5G13225, AT5G13340, AT5G13350, AT5G13380, AT5G13760, AT5G13810, AT5G14510, AT5G14602,
AT5G14690, AT5G14700, AT5G14850, AT5G14860, AT5G14890, AT5G14990, AT5G15022, AT5G15050, AT5G15190, AT5G15570, AT5G16285, AT5G16286, AT5G16360, AT5G16420, AT5G16870, AT5G16880, AT5G16920, AT5G17700, AT5G17760, AT5G17847, AT5G17850, AT5G17980, AT5G18015, AT5G18030, AT5G18090,
AT5G18420, AT5G18540, AT5G18640, AT5G18661, AT5G18755, AT5G18780, AT5G18850, AT5G18910, AT5G18920, AT5G19440, AT5G19580, AT5G19870, AT5G20440, AT5G22190, AT5G22850, AT5G23170, AT5G23535, AT5G23710, AT5G23750, AT5G23950, AT5G24040, AT5G24570, AT5G24879, AT5G24880, AT5G24940,
AT5G25102, AT5G25320, AT5G25340, AT5G25420, AT5G25430, AT5G25470, AT5G25820, AT5G25840, AT5G26100, AT5G26114, AT5G26130, AT5G26300, AT5G27920, AT5G27945, AT5G28000, AT5G28210, AT5G28237, AT5G28320, AT5G28823, AT5G33370, AT5G35320, AT5G35610, AT5G35660, AT5G35830, AT5G36260,
AT5G37050, AT5G37140, AT5G37200, AT5G37220, AT5G37320, AT5G37485, AT5G37490, AT5G37540, AT5G37970, AT5G38000, AT5G38250, AT5G38270, AT5G38386, AT5G38390, AT5G38396, AT5G38490, AT5G38610, AT5G38780, AT5G39240, AT5G39390, AT5G39450, AT5G39940, AT5G40040, AT5G40690, AT5G40720,
AT5G40945, AT5G42010, AT5G42050, AT5G42203, AT5G42223, AT5G42490, AT5G42570, AT5G42655, AT5G42850, AT5G42895, AT5G42940, AT5G43140, AT5G43450, AT5G43460, AT5G43520, AT5G43830, AT5G44345, AT5G44375, AT5G44400, AT5G44550, AT5G44562, AT5G44630, AT5G44960, AT5G45180, AT5G45200,
AT5G45530, AT5G45630, AT5G45973, AT5G46010, AT5G46060, AT5G46105, AT5G46490, AT5G46530, AT5G46640, AT5G47306, AT5G47440, AT5G47590, AT5G48205, AT5G48210, AT5G48480, AT5G48510, AT5G48690, AT5G48710, AT5G49280, AT5G49350, AT5G50230, AT5G50500, AT5G51110, AT5G51260, AT5G51340,
AT5G51470, AT5G51500, AT5G51510, AT5G51880, AT5G51930, AT5G52020, AT5G52270, AT5G52280, AT5G52330, AT5G52410, AT5G52420, AT5G52480, AT5G52490, AT5G52740, AT5G52780, AT5G53340, AT5G53380, AT5G53490, AT5G53540, AT5G53635, AT5G53700, AT5G53770, AT5G53920, AT5G53960, AT5G54040,
AT5G54130, AT5G54375, AT5G54865, AT5G54870, AT5G54930, AT5G55055, AT5G55060, AT5G55100, AT5G55110, AT5G55460, AT5G55840, AT5G56160, AT5G56520, AT5G56980, AT5G57070, AT5G57080, AT5G57345, AT5G57510, AT5G57730, AT5G58000, AT5G58110, AT5G58412, AT5G58570, AT5G58575, AT5G58980,
AT5G58990, AT5G59050, AT5G59055, AT5G60060, AT5G60070, AT5G60080, AT5G60260, AT5G60520, AT5G60710, AT5G60730, AT5G61340, AT5G61890, AT5G61940, AT5G62300, AT5G62440, AT5G62460, AT5G62580, AT5G63190, AT5G63240, AT5G63690, AT5G64030, AT5G64090, AT5G64110, AT5G64450, AT5G64500,
AT5G64780, AT5G65120, AT5G65130, AT5G65180, AT5G65205, AT5G65207, AT5G65305, AT5G65360, AT5G65370, AT5G66070, AT5G66390, AT5G66790, AT5G67410, AT5G67540, AT5G67640, ATBCAT-5, ATBETAFRUCT4, ATBRXL2, ATCHX5, ATDUF1, ATG8E, ATHB13, ATI1, ATL1F, ATL63,
ATL8, AtS40-3, ATTPPA, ATTPS6, AUG6, BAG2, BAG3, BAM1, BAM2, BAP2, BAS1, BBD1, BBX32, BBX9, BCAT-2, BCS1, BEH1, BETA-OHASE 1, BG3, BGAL17, BGAL4, BGLU31, BGLU46, BHLH100, BHLH101,
BIP2, BIP3, BLH11, BLH3, BLH8, BLT, BOR4, BPS1, BPS3, BRH1, BRL3, BSK3, BT1, BUB3.1, BUB3.2, BXL2, BZIP49, bZIP68, C/VIF1, C2, CA2, CAF2, CAL, CAM3, CASP4,
CAT3, CAT4, CB5-C, CBL3, CBSX3, CBSX5, CCD8, CCL, CDC25, CDG1, CDKC;1, CEL5, CEN2, CEP1, CER7, CESA5, CESA9, CGL1, CHI, ChiC, CHLM, CHX14, CHX16, CID13, CIP4,
CIPK13, CIPK17, CIPK18, CIPK19, CKL13, CKS, CLE10, CLE16, CLE9, CLL1, CLPP5, CLPR4, CLPX, CM3, CNGC15, CNGC16, CNGC9, COBL10, COX19-1, CP12-2, CPK14, CPK16, CPK25, CPK29, CPK5,
CPL2, CRD1, CRF6, CRF8, CRK13, CRK16, CRK23, CRK31, CRK36, CRR3, CRR41, CRR6, CRY2, CSLB01, CSLB02, CUC2, CVL1, CXE18, CYCA3;3, CYCD7;1, CYCP4;3, CYP702A3, CYP704A1, CYP704B1, CYP706A3,
CYP710A1, CYP711A1, CYP71A25, CYP71B2, CYP71B34, CYP71B38, CYP71B9, CYP72A7, CYP76C2, CYP76G1, CYP78A6, CYP86C2, CYP86C3, CYP86C4, CYP89A2, CYP93D1, CYP94B3, CYP96A1, CYP97A3, CYTC-2, DAA1, DABB1, DAN1, DAR5, DAZ1,
DAZ2, DBE1, DBP1, DBR1, DCL4, DEG3, DES-1-LIKE, DFO, DG1, DGAT3, DIN10, DJ1A, DJ1B, DL1, DML1, DOGT1, DOX1, DPA4, DPB, DPD1, DPE1, DPL1, DREB19, DRP4A, DRT112,
DSEL, EBS3, EC1.2, EC1.3, ECHIA, ECT8, EDA31, EDA36, EDA39, EIR1, ELF5A-3, EMB1270, EMB1467, EMB1674, EMB2083, emb2170, EMB2271, EMB2453, emb2731, EMB2758, EMB3119, EMF1, EMS1, ENDO5, ENO1,
ENODL20, ENODL3, ENODL4, EPF2, EPR1, ERD2B, ERD7, ERF110, ERF2, ERG28, ERL1, ERO1, ESP, ETP1, EXO70A2, EXO70H1, EXPA10, EXPA6, EXPA8, EXPB2, FAB1B, FACT, FAD6, FAP1, FAR1,
FHY1, FIP2, FLS5, FNR1, FRD3, FRO5, FUR1, FUT11, FYPP1, FZR3, G3Pp2, GA2, GAD5, GAE5, GALK, GAMMA-VPE, GATA19, GATA23, GATL3, GATL4, GAUT14, GBF2, GCL2, GER1, GFAT,
GGP3, GGT3, GH9A1, GH9B16, GL2, GLIP1, GLN1;4, GLP4, GLP7, GLR2.4, GLTP1, GME, GNA1, GPAT5, GPX2, GRF2, GRH1, GRP2B, GSO1, GSTF12, GSTF7, GSTU14, GSTU18, GSTU25, GSTU7,
GTE3, GTR1, GUT15, HA4, HA8, HAL3A, HB-12, HB16, HB2, HB21, HCF173, HDG7, HEMA2, HEMA3, HEMB1, hemf2, HEXO3, HIK, HIPL2, HIPP21, HIR2, HIS1-3, HLS1, HMA2, HMGB1,
HO4, HR4, HRD, HSFB4, HSL1, HTB9, HUA2, HUB2, HYR1, IAA13, IAA18, IAA2, IAA29, IAA31, ICDH, ICK1, IDA, IDD2, IDH-IV, ILL2, ILL5, IMPA-5, IPS1, IPT2, IQD13,
iqd2, IQD26, IRE, IRT3, ISA1, ISU1, KAC2, KCS19, KCS6, KLCR1, KMS1, KNAT6, KPL, KT5, LAC10, LAG13, LAS, LBD5, LCR15, LCR2, LCR38, LCR43, LCR54, LCR76, LCV2,
LIN2, LINC4, LOG5, LON3, LPAT5, LRX1, LSH9, LTL1, LTPG1, MAP1B, MAP2B, MAP65-2, MAPKKK17, MBD9, MBF1A, MC3, MC5, MC9, MCD1, MEB1, MEE13, MEE48, MEE66, MEF20, MES10,
MGD1, MGL, MGT3, MIF3, MIOX2, MIR156h, MIR158a, MIR158b, MIR164a, MIR164c, MIR172d, MIR172e, MIR393b, MIR822, MIR847, MKK8, ML3, MLP-300B, MOP10, MOS6, MP, MPK1, MS2, MS5, MSI3,
MSL4, MT1C, MTM1, MYA2, MYB10, MYB105, MYB115, MYB120, MYB14, MYB16, MYB17, MYB36, MYB49, MYB84, MYB85, MYB86, MYB88, MYBR1, MYC3, NAC001, NAC004, NAC006, NAC010, NAC024, NAC041,
NAC049, NAC052, NAC053, NAC070, NAC073, NAC074, NAC083, NAC2, NADK1, NADP-ME3, NAP7, NARA5, NAS2, NAT7, NDT1, NEK4, NF-YB3, NF-YB5, NFD4, NHL1, NHL25, NHX6, NIC3, NIP1;2, NMNAT,
NMT1, NOXY2, NPC4, NPG1, NQR, NRT1.7, NSP5, NTL, NUDT10, NUDT8, NUDX13, NYE1, OBP4, OEP6, OFP17, OFP4, OPR2, OPT2, OPT5, ORP3B, OTP86, p24beta2, p24delta5, PAB1, PAE2,
PAL1, PAO2, PAP1, PAP28, PARC6, PCB2, PDE337, PDF2.1, PDK1, PDLP8, PEN1, PEPC1, PERK11, PERK14, PFC1, PFK7, PGAZAT, PHB5, PHB7, PHOT1, PHS1, PI, PIA1, PIMT1, PIMT2,
PIN1, PIPK11, PKDM7D, PLA2-DELTA, PLC2, PLL5, PMZ, POLGAMMA1, POR C, PP2-B10, PP2CG1, PPa5, PPH, PPR336, PQL3, PR4, PRA8, PREP1, PRK, PRK5, PRMT10, PRP1, PRR9, PRXCA, PSAF,
PSAH2, PSD2, PSF2, PSKR1, PTAC16, PTEN1, PTR5, PUB15, PUM22, PUP1, PUP16, PUP6, PUT1, PUX3, PWD, PWP2, PYD4, PYL3, PYL7, PYR4, RAB28, RAB8C, RABE1c, RALFL19, RALFL20,
RALFL5, RBL4, RBOHB, RBP45B, RCAR1, RD19, RD2, REM22, RFC1, RGLG3, RGLG4, RGP3, RGXT2, RIC3, RIC4, RIC5, RK3, RKD2, RKD4, RL5, RLM1, RLM3, RLP20, RLP23, RLP30,
RLP36, RLP48, RLP50, RLP55, RNS1, RNS3, ROP1, ROPGAP3, ROPGEF10, ROPGEF7, ROPGEF9, RPC14, RPL, RPL18, RPL27, RPN12b, RPS17, RR20, RRP41, RSW10, RTFL10, RTM3, RUP1, S6K2, SAG21,
SAL1, SAL2, SAMDC, SAP7, SARA1A, SAUR20, SAUR26, SBTI1.1, SCAMP4, SCE1, SCO1, SCP2, scpl29, scpl36, scpl44, SCRL23, SCRL25, SCRL27, SDG21, SDG4, SDH1-2, SDP1-LIKE, SDRB, SEC, SEC15A,
SGA2, SGR2, SHH1, SIP1, SIP4, SK10, SK13, SK19, SK21, SK42, SK6, SKIP1, SKL1, SKS1, sks10, sks14, SLAH1, SLG1, SLK2, SmD3, SNC1, SNL1, SNL6, SNOR105, SNRK2-8,
SP1L5, SPHK1, SPK1, SPP1, SPP2, SPPL5, SPT, SQS2, SRP2, SS2, STN7, STO, STP12, STP14, STP6, STR18, SUMO1, SVL4, SWEET2, SWI1, SYP43, TAF4, TAPX, TASIR-ARF, TBL3,
TBP1, TCH2, TCH4, TED4, TEM1, TET13, TET14, TH1, THFS, THH1, THIC, TIM10, TIM17-1, TIR1, TKPR2, TLP3, TMAC2, TMN6, TOP1BETA, TOPP6, TOPP9, TPPG, TPS02, TPS10, TRFL1,
TRFL4, TRM3, TRM34, TRP1, TRXF1, TRXF2, TSD2, TSO1, TT16, TTL4, TUB4, TUB6, U2.3, U3B, U49.1, U6-29, UBC29, UBC36, UBP18, UBQ10, UBQ11, UDG4, UGD2, UGE2, UGE3,
UGE5, UGLYAH, UGT72E2, UGT73C6, UGT74B1, UGT76C1, UGT76D1, UGT85A1, UGT85A4, UGT87A2, UGT89B1, UKL3, UMAMIT20, UMAMIT27, UMAMIT36, UMAMIT37, UMAMIT42, UNE14, UNE9, UPS1, UXS3, UXS5, VAB1, VAG2, VAMP727,
VAT1, VHP2;2, VIM5, VIP1, VPS24.1, VSP1, VSR7, WAK2, WAK3, WAK5, WAKL2, WAKL5, WDL1, WIH3, WIN2, WNK5, WOX7, WRKY2, WRKY25, WRKY26, WRKY27, WRKY42, WRKY75, WRNEXO, XGD1,
XIE, XLG2, XND1, XRCC2, XTH18, XTH19, XTH21, XTR6, XYP1, YKT61, YSL2, YSL6, YSL7, YUC10, YUC4, YUC8, ZAT6, ZF2, ZIP11, ZKT

Family: NAC
Product: NAC (No Apical Meristem) domain transcriptional regulator superfamily protein
GEO sample: GSM1925583
